creatine biosynthesis
Homo sapiens, Biocyc, Enrichment Map gene sets

Identifier: GLYCGREAT-PWY

Genes (2):
GAMT, GATM
